Organism: Escherichia coli K-12
Source: Gene Ontology annotations
Aspect: biological process
Evidence codes: IEA electronic annotation; NAS non-traceable author statement

Genes annotated directly (5):
- gsk (inosine/guanosine kinase): involved in, IEA
- xdhB (putative xanthine dehydrogenase FAD-binding subunit XdhB): involved in, NAS PMID:10986234
- xdhC (putative xanthine dehydrogenase): involved in, NAS PMID:10986234
- hpt (hypoxanthine phosphoribosyltransferase): involved in, IEA
- xdhA (putative xanthine dehydrogenase molybdenum-binding subunit XdhA): involved in, NAS PMID:10986234

Complexes and other annotated entities (1):
- XdhABC xanthine dehydrogenase complex: involved in, NAS PMID:10986234

GO term: purine ribonucleoside salvage
Any process which produces a purine nucleoside from derivatives of it, without de novo synthesis.
Identifier: GO:0006166
Parent terms: is a purine-containing compound salvage; is a nucleoside salvage; is a purine ribonucleoside biosynthetic process
